Salmonella enterica subsp. enterica serovar Austin: curated Gene Ontology annotations
Source: UniProt-GOA
Evidence codes: ISS sequence or structural similarity

enterobactin synthetase complex (cellular component, GO:0009366)
- entD (Enterobactin synthase component D): part of, ISS

membrane (cellular component, GO:0016020)
- entD: located in, ISS

plasma membrane (cellular component, GO:0005886)
- entD: located in, ISS

enterobactin biosynthetic process (biological process, GO:0009239)
- entD: involved in, ISS

holo-[acyl-carrier-protein] synthase activity (molecular function, GO:0008897)
- entD: enables, ISS
